Organism: Mus musculus
Source: Gene Ontology annotations
Aspect: cellular component
Evidence codes: IBA biological aspect of ancestor; IC inferred by curator; IDA direct assay; IEA electronic annotation; ISO sequence orthology; ISS sequence or structural similarity

Genes annotated directly (87):
- Pik3r4 (phosphoinositide-3-kinase regulatory subunit 4): located in, IDA PMID:24089209
- Gabarap (gamma-aminobutyric acid receptor associated protein): located in, IDA PMID:24089209
- Dync2i2 (dynein 2 intermediate chain 2): located in, IDA PMID:24183451; IEA
- Dnai4 (dynein axonemal intermediate chain 4): located in, IDA PMID:30060180; IEA
- Dynlt4 (dynein light chain Tctex-type 4): located in, IDA PMID:23789093; IEA; ISO
- Wdr11 (WD repeat domain 11): located in, IDA PMID:29263200; IEA
- Dnah17 (dynein, axonemal, heavy chain 17): is active in, IBA | located in, ISS; ISO
- Tulp3 (TUB like protein 3): located in, IDA PMID:19286674
- Kifap3 (kinesin-associated protein 3): is active in, IBA | located in, IDA (part of photoreceptor outer segment) PMID:19384852
- Dync2h1 (dynein cytoplasmic 2 heavy chain 1): is active in, IBA | located in, IDA PMID:12802074; IEA
- Rpgrip1 (retinitis pigmentosa GTPase regulator interacting protein 1): located in, IDA PMID:11104772
- Dynlt2b (dynein light chain Tctex-type 2B): colocalizes with, IEA
- Arl6 (ADP-ribosylation factor-like 6): is active in, IBA | located in, ISS; IEA
- Cys1 (cystin 1): located in, IDA PMID:11854326; IDA (part of nephron tubule epithelial cell; part of cortical renal tubule) PMID:19850956; IDA (part of nephron tubule epithelial cell; part of renal tubule) PMID:19850956; IEA
- Dnah8 (dynein, axonemal, heavy chain 8): located in, ISS; ISO
- Spag16 (sperm associated antigen 16): located in, IDA (part of sperm; part of testis) PMID:15328412; IDA PMID:19305393; IDA (part of sperm) PMID:16382026; IEA
- Atg5 (autophagy related 5): located in, IDA PMID:24089209
- Hydin (HYDIN, axonemal central pair apparatus protein): is active in, IBA | located in, IEA
- Camsap3 (calmodulin regulated spectrin-associated protein family, member 3): located in, IDA PMID:32482850; IEA
- Ift140 (intraflagellar transport 140): is active in, IBA | located in, IDA (part of photoreceptor cell; part of photoreceptor layer) PMID:20368623; IDA (part of skeleton; part of kidney; part of camera-type eye) PMID:23418020
- Dnai2 (dynein axonemal intermediate chain 2): located in, IDA PMID:29916806; ISO; IEA; ISO PMID:29916806
- Kif17 (kinesin family member 17): located in, IDA (part of photoreceptor outer segment) PMID:19384852
- Atg7 (autophagy related 7): located in, IDA PMID:24089209
- Prkaca (protein kinase, cAMP dependent, catalytic, alpha): colocalizes with, IEA; ISO
- Arl13b (ADP-ribosylation factor-like 13B): part of, IDA PMID:21209331
- Cfap53 (cilia and flagella associated protein 53): located in, IDA (part of multiciliated epithelial cell; part of trachea epithelium; part of 9+2 motile cilium) PMID:33347437; ISS; IEA; ISO
- Nme8 (NME/NM23 family member 8): is active in, IBA | located in, IDA (part of spermatid; existence overlaps spermatogenesis) PMID:12909633
- Gli3 (GLI-Kruppel family member GLI3): located in, IEA | part of, IDA PMID:21209331
- Arl3 (ADP-ribosylation factor-like 3): located in, IDA PMID:26455799
- Sptbn5 (spectrin beta, non-erythrocytic 5): located in, ISO PMID:23704327
- Cfap119 (cilia and flagella associated protein 119): is active in, IDA PMID:37601242
- Dnah5 (dynein, axonemal, heavy chain 5): located in, IDA (part of trachea epithelium) PMID:23849778; IDA (part of respiratory tract epithelium) PMID:25192045; IDA PMID:29916806; IDA (part of multiciliated epithelial cell; part of trachea epithelium; part of 9+2 motile cilium) PMID:33347437; 4 more
- Ttll10 (tubulin tyrosine ligase-like family, member 10): located in, IDA PMID:19524510; IEA
- Dnah9 (dynein, axonemal, heavy chain 9): is active in, IBA | located in, ISO; IEA
- Prkar1a (protein kinase, cAMP dependent regulatory, type I, alpha): colocalizes with, IEA; ISO
- Spef1 (sperm flagellar 1): is active in, IBA | located in, ISS; IEA
- Rpgrip1l (Rpgrip1-like): located in, IEA; ISO PMID:17558409
- Drc1 (dynein regulatory complex subunit 1): is active in, IBA | located in, ISS; IEA
- Cfap206 (cilia and flagella associated protein 206): is active in, IBA | located in, IDA PMID:32376681; IEA
- Rsph6a (radial spoke head 6 homolog A (Chlamydomonas)): is active in, IBA | located in, IDA PMID:30239614; IEA
- Ttll8 (tubulin tyrosine ligase-like family, member 8): is active in, IBA | located in, IDA PMID:19524510; IDA PMID:33414192; IEA
- Mak (male germ cell-associated kinase): located in, IDA (part of camera-type eye photoreceptor cell; part of retina) PMID:21148103
- Ccdc146 (coiled-coil domain containing 146): located in, IDA PMID:38441556; IEA; ISO
- Cenpf (centromere protein F): located in, IDA (part of chondrocyte) PMID:25564561
- Ak8 (adenylate kinase 8): located in, IDA (part of sperm) PMID:24740601; IEA
- Pttg1 (pituitary tumor-transforming gene 1): is active in, IDA PMID:34463328
- Atg14 (autophagy related 14): located in, IDA PMID:24089209
- Rp1 (retinitis pigmentosa 1 (human)): is active in, IBA | located in, IDA PMID:14507858; IDA (part of photoreceptor cell; part of photoreceptor layer) PMID:20368623; IDA (part of photoreceptor cell) PMID:20592197; IDA (part of photoreceptor cell) PMID:24833722; 2 more
- Rsph9 (radial spoke head 9 homolog (Chlamydomonas)): is active in, IBA | located in, IC PMID:19200523; IDA PMID:30383886; IEA
- Rsph4a (radial spoke head 4 homolog A (Chlamydomonas)): is active in, IBA | located in, IEA; ISO
- Rsph10b (radial spoke head 10 homolog B (Chlamydomonas)): located in, IDA (part of ependymal cell; part of 9+2 motile cilium) PMID:34871179; IEA
- Gli2 (GLI-Kruppel family member GLI2): located in, IEA | part of, IDA PMID:21209331
- Rp1l1 (retinitis pigmentosa 1 homolog like 1): is active in, IBA | located in, IDA PMID:19657028; IEA
- Efhc1 (EF-hand domain (C-terminal) containing 1): located in, IDA PMID:15670853; IEA
- Ambra1 (autophagy/beclin 1 regulator 1): located in, IDA PMID:24089209
- Mns1 (meiosis-specific nuclear structural protein 1): located in, IDA (part of tracheal epithelial cell; part of trachea epithelium) PMID:22396656; IDA PMID:37198331; ISS; IEA; 1 more
- Cfap161 (cilia and flagella associated protein 161): is active in, IDA PMID:34172766 | located in, IEA
- Cfap43 (cilia and flagella associated protein 43): is active in, IBA | located in, IDA (part of epithelial cell of lung; part of 9+2 motile cilium) PMID:31884020; IDA (part of tracheal epithelial cell; part of 9+2 motile cilium) PMID:31884020; ISS; IEA
- Wdr35 (WD repeat domain 35): is active in, IBA | located in, IDA PMID:21473986; IEA
- Cfap61 (cilia and flagella associated protein 61): located in, IDA (part of sperm flagellum) PMID:35387802; IDA (part of flagellated sperm cell; part of sperm flagellum) PMID:36659204; ISS; IEA; 1 more
- Gli1 (GLI-Kruppel family member GLI1): located in, IEA | part of, IDA PMID:16254602
- Dzip1l (DAZ interacting protein 1-like): located in, IDA PMID:29487109
- Spag6l (sperm associated antigen 6-like): is active in, IBA | located in, IDA PMID:30535028; IEA
- Ttll3 (tubulin tyrosine ligase-like family, member 3): is active in, IBA | located in, IDA PMID:19524510; IDA PMID:33414192; IEA
- Atg16l1 (autophagy related 16 like 1): located in, IDA PMID:24089209
- Bbs5 (Bardet-Biedl syndrome 5): located in, IDA (part of photoreceptor cell) PMID:24833722
- Dync2li1 (dynein cytoplasmic 2 light intermediate chain 1): is active in, IBA | located in, IDA PMID:12802074; IEA
- Dnah11 (dynein, axonemal, heavy chain 11): is active in, IBA | located in, IDA (part of respiratory tract epithelial cell; part of 9+2 motile cilium) PMID:26909801; IDA (part of node; part of 9+0 motile cilium) PMID:33347437; IEA; ISO
- Bbof1 (basal body orientation factor 1): located in, IDA PMID:37198331
- Cfap70 (cilia and flagella associated protein 70): located in, IDA PMID:30158508; IEA
- Odad4 (outer dynein arm complex subunit 4): located in, IDA (part of multiciliated epithelial cell; part of trachea epithelium; part of 9+2 motile cilium) PMID:33347437; IDA (part of node; part of 9+0 motile cilium) PMID:33347437; IEA
- Mapt (microtubule-associated protein tau): located in, IDA (part of fibroblast) PMID:19004860
- Ift54 (intraflagellar transport 54): is active in, IBA | located in, IDA PMID:21945076; IEA
- Bbs7 (Bardet-Biedl syndrome 7): is active in, IBA | located in, IDA PMID:22302990
- Inpp5e (inositol polyphosphate-5-phosphatase E): is active in, IBA | located in, IDA PMID:19668215; IEA; ISO
- Ccdc39 (coiled-coil domain containing 39): is active in, IBA | located in, IEA; ISO; ISS
- Dnali1 (dynein, axonemal, light intermediate polypeptide 1): is active in, IBA | located in, IDA (part of sperm; part of germ cell of testis) PMID:16496424; IDA PMID:29916806; ISO; IEA
- Map1lc3b (microtubule-associated protein 1 light chain 3 beta): located in, IDA PMID:24089209
- Drc4 (dynein regulatory complex subunit 4): located in, ISO; ISS; IEA
- Lca5 (Leber congenital amaurosis 5 (human)): is active in, IBA | located in, IDA (part of photoreceptor cell) PMID:24833722; IEA
- Dnajb13 (DnaJ heat shock protein family (Hsp40) member B13): located in, IDA PMID:18247331
- Cfap44 (cilia and flagella associated protein 44): is active in, IBA | located in, ISS
- Ift88 (intraflagellar transport 88): located in, IDA (part of ciliated cell; part of epithelial layer of efferent duct) PMID:11251073; IDA (part of ciliated cell; part of lung epithelium) PMID:11251073; IDA (part of ependymal cell; part of brain) PMID:11251073; IDA PMID:11854326; 3 more
- Ccdc66 (coiled-coil domain containing 66): located in, IDA PMID:40729374; ISS; IEA; ISO
- Odad1 (outer dynein arm docking complex subunit 1): is active in, IBA | located in, IEA; ISO
- Prkar2a (protein kinase, cAMP dependent regulatory, type II alpha): colocalizes with, ISO
- Ift57 (intraflagellar transport 57): part of, IDA PMID:21209331

Genes annotated directly: located in, IEA (69):
- Pacrg (PARK2 co-regulated)
- Nek8 (NIMA (never in mitosis gene a)-related expressed kinase 8)
- Dnal4 (dynein, axonemal, light chain 4)
- Septin2 (septin 2)
- Dnah7a (dynein, axonemal, heavy chain 7A)
- Tektip1 (tektin bundle interacting protein 1)
- Nubp1 (nucleotide binding protein 1)
- Cfap73 (cilia and flagella associated protein 73)
- Cfap57 (cilia and flagella associated protein 57)
- Cfap126 (cilia and flagella associated protein 126)
- Dnah3 (dynein, axonemal, heavy chain 3)
- Tekt2 (tektin 2)
- Nme7 (NME/NM23 family member 7)
- B9d2 (B9 protein domain 2)
- Cfap20 (cilia and flagella associated protein 20)
- Tpgs1 (tubulin polyglutamylase complex subunit 1)
- Dnah7c (dynein, axonemal, heavy chain 7C)
- Rsph3b (radial spoke 3B homolog (Chlamydomonas))
- Tekt3 (tektin 3)
- Rsph1 (radial spoke head 1 homolog (Chlamydomonas))
- Nme9 (NME/NM23 family member 9)
- Enkur (enkurin, TRPC channel interacting protein)
- Spag8 (sperm associated antigen 8)
- Efhc2 (EF-hand domain (C-terminal) containing 2)
- Ift80 (intraflagellar transport 80)
- Cyb5d1 (cytochrome b5 domain containing 1)
- Enkd1 (enkurin domain containing 1)
- Cfap144 (cilia and flagella associated protein 144)
- Dnal1 (dynein, axonemal, light chain 1)
- Spef2 (sperm flagellar 2)
- Pierce2 (piercer of microtubule wall 2)
- Cfap100 (cilia and flagella associated protein 100)
- Cimip2b (ciliary microtubule inner protein 2B)
- Tekt1 (tektin 1)
- Drc7 (dynein regulatory complex subunit 7)
- Usp9x (ubiquitin specific peptidase 9, X chromosome)
- Cimip2c (ciliary microtubule inner protein 2C)
- Pierce1 (piercer of microtubule wall 1)
- Cfap251 (cilia and flagella associated protein 251)
- Dnah6 (dynein, axonemal, heavy chain 6)
- Cfap276 (cilia and flagella associated protein 276)
- Cfap141 (cilia and flagella associated protein 141)
- Ttll6 (tubulin tyrosine ligase-like family, member 6)
- Stk36 (serine/threonine kinase 36)
- Katnip (katanin interacting protein)
- Nubp2 (nucleotide binding protein 2)
- Cfap52 (cilia and flagella associated protein 52)
- Cfap45 (cilia and flagella associated protein 45)
- Ribc2 (RIB43A domain with coiled-coils 2)
- Dnai1 (dynein axonemal intermediate chain 1)
- Cfap95 (cilia and flagella associated protein 95)
- Efhb (EF hand domain family, member B)
- Rpgr (retinitis pigmentosa GTPase regulator)
- Dnah10 (dynein, axonemal, heavy chain 10)
- Cfap65 (cilia and flagella associated protein 65)
- Spag6 (sperm associated antigen 6)
- Dnah14 (dynein, axonemal, heavy chain 14)
- Septin9 (septin 9)
- Dnah7b (dynein, axonemal, heavy chain 7B)
- Tekt4 (tektin 4)
- Ttll1 (tubulin tyrosine ligase-like 1)
- Arl16 (ADP-ribosylation factor-like 16)
- Rsph3a (radial spoke 3A homolog (Chlamydomonas))
- Nphp1 (nephronophthisis 1 (juvenile) homolog (human))
- Cfap107 (cilia and flagella associated protein 107)
- Kif19a (kinesin family member 19A)
- Ttc21b (tetratricopeptide repeat domain 21B)
- Mark4 (MAP/microtubule affinity regulating kinase 4)
- Cfap300 (cilia and flagella associated protein 300)

Genes annotated directly: located in, ISO; IEA (5):
Clxn Ctsh Drc3 Gnat3 Odad2

Genes annotated directly: located in, ISO (5):
Akap14 Ccdc40 Kif3a Saxo6 Tmem67

Genes annotated directly: located in, IEA; ISO (7):
Tubb4a Spaca9 Togaram1 Cfap77 Ccdc181 Cfap210 Dnah1

Genes annotated directly: is active in, IBA | located in, ISS; IEA; ISO (5):
- Dnah2 (dynein, axonemal, heavy chain 2)
- Spata7 (spermatogenesis associated 7)
- Ccsap (centriole, cilia and spindle associated protein)
- Dnaaf1 (dynein, axonemal assembly factor 1)
- Dcdc2a (doublecortin domain containing 2a)

Genes annotated directly: is active in, IBA (12):
Dydc1, Drc2, Ccdc63, Bbs1, Dnai7, Cfap263, Spata4, Cfap36, Lca5l, Ift172, Cfap184, Lrrc51

Genes annotated directly: located in, ISS; IEA (5):
Cfap54, Cfap74, Cfap91, Septin7, Wdpcp

Genes annotated directly: located in, ISS; IEA; ISO (9):
Brwd1, Ccdc17, Cfap221, Cfap68, Cfap90, Erich3, Gm12695, Odad3, Ssna1

Further genes annotated to more specific terms (39):
- Spmip10 (sperm microtubule inner protein 10)
- Ift70b (intraflagellar transport 70B)
- Ift70a1 (intraflagellar transport 70A1)
- Ift70a2 (intraflagellar transport 70A2)
- Tuba1a (tubulin, alpha 1A)
- Ccdc13 (coiled-coil domain containing 13)
- Spmip6 (sperm microtubule inner protein 6)
- Ropn1l (ropporin 1-like)
- Spmip8 (sperm microtubule inner protein 8)
- Saxo4 (stabilizer of axonemal microtubules 4)
- Cfap69 (cilia and flagella associated protein 69)
- Nme5 (NME/NM23 family member 5)
- Tssk6 (testis-specific serine kinase 6)
- Arfgef2 (ARF guanine nucleotide exchange factor 2)
- Dusp3 (dual specificity phosphatase 3 (vaccinia virus phosphatase VH1-related))
- Dnai3 (dynein axonemal intermediate chain 3)
- Rsph14 (radial spoke head homolog 14 (Chlamydomonas))
- Dusp21 (dual specificity phosphatase 21)
- Ribc1 (RIB43A domain with coiled-coils 1)
- Spmip9 (sperm microtubule inner protein 9)
- Dync1i2 (dynein cytoplasmic 1 intermediate chain 2)
- Cimip2a (ciliary microtubule inner protein 2A)
- Efcab6 (EF-hand calcium binding domain 6)
- Dnaaf19 (dynein axonemal assembly factor 19)
- Iqub (IQ motif and ubiquitin domain containing)
- Dynll2 (dynein light chain LC8-type 2)
- Spmip5 (sperm microtubule inner protein 5)
- Spmip11 (sperm microtubule inner protein 11)
- Cep162 (centrosomal protein 162)
- Saxo1 (stabilizer of axonemal microtubules 1)
- Saxo2 (stabilizer of axonemal microtubules 2)
- Tubb4b (tubulin, beta 4B class IVB)
- Mycbpap (MYCBP associated protein)
- Kif9 (kinesin family member 9)
- Dnhd1 (dynein heavy chain domain 1)
- Tekt5 (tektin 5)
- Spag17 (sperm associated antigen 17)
- Dnah12 (dynein, axonemal, heavy chain 12)
- Tektl1 (tektin like 1)

GO term: axoneme
The bundle of microtubules and associated proteins that forms the core of cilia (also called flagella) in eukaryotic cells and is responsible for their movements.
Identifier: GO:0005930
Synonyms: ciliary axoneme; cilium axoneme; flagellar axoneme; flagellum axoneme
Parent terms: is a cellular anatomical structure; part of cytoskeleton; part of ciliary plasm
Child terms with annotated genes: radial spoke (18); axonemal dynein complex (27); axonemal microtubule (60); axonemal basal plate (2); axonemal doublet microtubule (53); proximal portion of axoneme (1); distal portion of axoneme (1); outer dynein arm docking complex (3); axonemal central apparatus (10)
